Organism: Aspergillus nidulans FGSC A4
Source: Gene Ontology annotations
Aspect: cellular component
Evidence codes: IBA biological aspect of ancestor

Genes annotated directly: part of, IBA (5):
digA, ANIA_04876, ANIA_02461, ANIA_10849, vp16

GO term: HOPS complex
A multimeric protein complex that associates with the vacuolar membrane, late endosomal (multivesicular body) and lysosomal membranes. HOPS is a tethering complex involved in vesicle fusion.
Identifier: GO:0030897
Parent terms: is a membrane protein complex; is a vesicle tethering complex
